positive regulation of transcription by RNA polymerase III (GO:0045945)
Homo sapiens, miEAA, GO Annotations indirect mature

microRNAs (352):
hsa-miR-330-5p, hsa-miR-8068, hsa-miR-199a-3p, hsa-miR-145-5p, hsa-miR-7155-5p, hsa-miR-3131, hsa-miR-4693-5p, hsa-miR-4638-5p, hsa-miR-138-5p, hsa-miR-340-5p, hsa-miR-496, hsa-miR-4477a, hsa-miR-6785-5p, hsa-miR-661, hsa-miR-367-3p, hsa-miR-92a-2-5p, hsa-miR-6499-3p, hsa-miR-4668-3p, hsa-miR-497-5p, hsa-miR-542-3p, hsa-miR-548d-3p, hsa-miR-374b-5p, hsa-miR-548x-5p, hsa-miR-675-3p, hsa-miR-4667-5p,
hsa-miR-92a-3p, hsa-miR-3133, hsa-miR-3667-5p, hsa-miR-361-5p, hsa-miR-3185, hsa-miR-4524b-3p, hsa-miR-5010-5p, hsa-miR-6776-5p, hsa-miR-4753-3p, hsa-miR-192-5p, hsa-miR-548ar-3p, hsa-miR-6788-5p, hsa-miR-498-5p, hsa-miR-7157-5p, hsa-miR-4665-5p, hsa-miR-3529-5p, hsa-miR-25-3p, hsa-miR-551b-5p, hsa-miR-6754-5p, hsa-miR-548f-3p, hsa-miR-660-3p, hsa-miR-3065-5p, hsa-miR-548j-3p, hsa-miR-3612, hsa-miR-297,
hsa-miR-4722-3p, hsa-let-7c-3p, hsa-miR-4649-3p, hsa-miR-1260b, hsa-miR-375-3p, hsa-miR-21-5p, hsa-miR-99b-5p, hsa-miR-6849-3p, hsa-miR-2110, hsa-miR-127-5p, hsa-miR-6747-3p, hsa-miR-877-5p, hsa-miR-2276-3p, hsa-miR-548aq-3p, hsa-miR-1245b-3p, hsa-miR-495-5p, hsa-miR-8089, hsa-miR-8085, hsa-miR-1252-3p, hsa-let-7a-5p, hsa-miR-193a-5p, hsa-miR-4644, hsa-miR-7-1-3p, hsa-miR-4772-5p, hsa-miR-520c-3p,
hsa-miR-1247-3p, hsa-miR-526b-5p, hsa-miR-5195-3p, hsa-miR-142-5p, hsa-miR-5698, hsa-miR-4271, hsa-miR-1262, hsa-miR-382-5p, hsa-miR-1827, hsa-miR-5004-5p, hsa-miR-30c-1-3p, hsa-miR-558, hsa-miR-6878-5p, hsa-miR-3908, hsa-miR-4639-5p, hsa-miR-147a, hsa-miR-190a-3p, hsa-miR-584-3p, hsa-miR-6720-5p, hsa-miR-500a-3p, hsa-miR-4739, hsa-miR-6808-5p, hsa-miR-548ax, hsa-miR-1304-3p, hsa-miR-6870-5p,
hsa-miR-6786-3p, hsa-miR-4729, hsa-miR-4793-3p, hsa-miR-7703, hsa-miR-548aj-3p, hsa-miR-676-5p, hsa-miR-200a-3p, hsa-miR-4525, hsa-miR-3074-3p, hsa-miR-6731-5p, hsa-miR-3149, hsa-miR-488-5p, hsa-miR-29c-3p, hsa-miR-4723-5p, hsa-miR-1281, hsa-let-7b-5p, hsa-miR-193b-3p, hsa-miR-27b-3p, hsa-miR-27a-3p, hsa-miR-580-5p, hsa-miR-3148, hsa-miR-539-5p, hsa-miR-3606-3p, hsa-miR-633, hsa-miR-491-5p,
hsa-miR-331-3p, hsa-miR-423-3p, hsa-miR-4701-3p, hsa-miR-98-5p, hsa-miR-3199, hsa-miR-1296-5p, hsa-miR-606, hsa-miR-6516-5p, hsa-miR-5100, hsa-miR-4696, hsa-miR-3153, hsa-miR-195-3p, hsa-miR-1321, hsa-miR-4725-3p, hsa-miR-548g-5p, hsa-miR-1288-5p, hsa-miR-615-3p, hsa-miR-769-3p, hsa-miR-611, hsa-miR-6868-3p, hsa-miR-589-3p, hsa-miR-32-5p, hsa-miR-8485, hsa-miR-30b-5p, hsa-miR-6818-5p,
hsa-miR-4502, hsa-miR-27a-5p, hsa-miR-4722-5p, hsa-miR-138-1-3p, hsa-miR-3924, hsa-miR-34b-3p, hsa-miR-548aj-5p, hsa-miR-93-5p, hsa-miR-3617-3p, hsa-miR-3671, hsa-miR-31-5p, hsa-miR-493-5p, hsa-miR-3186-5p, hsa-let-7c-5p, hsa-miR-5193, hsa-miR-133a-5p, hsa-miR-744-5p, hsa-miR-4778-3p, hsa-miR-3646, hsa-miR-1275, hsa-miR-6853-3p, hsa-miR-4270, hsa-miR-4511, hsa-miR-552-3p, hsa-miR-504-5p,
hsa-miR-561-3p, hsa-miR-4310, hsa-miR-4480, hsa-miR-383-5p, hsa-miR-6736-5p, hsa-miR-2681-5p, hsa-miR-24-3p, hsa-miR-363-3p, hsa-miR-6727-3p, hsa-miR-186-5p, hsa-miR-30a-5p, hsa-miR-548ah-3p, hsa-miR-155-5p, hsa-miR-149-3p, hsa-miR-6500-3p, hsa-miR-6742-3p, hsa-miR-4485-5p, hsa-miR-2115-3p, hsa-miR-6511a-5p, hsa-miR-579-3p, hsa-miR-3188, hsa-miR-92b-3p, hsa-miR-877-3p, hsa-miR-545-5p, hsa-miR-26b-5p,
hsa-miR-548z, hsa-miR-101-3p, hsa-miR-3180-5p, hsa-miR-125a-5p, hsa-miR-567, hsa-miR-6890-3p, hsa-miR-548f-5p, hsa-miR-455-3p, hsa-miR-222-3p, hsa-miR-8052, hsa-miR-7111-5p, hsa-miR-1183, hsa-miR-365a-3p, hsa-miR-4277, hsa-miR-5586-3p, hsa-miR-100-5p, hsa-miR-4679, hsa-miR-96-5p, hsa-miR-4668-5p, hsa-miR-654-5p, hsa-miR-205-5p, hsa-miR-183-5p, hsa-miR-4487, hsa-miR-107, hsa-miR-325,
hsa-miR-128-3p, hsa-miR-548h-3p, hsa-miR-802, hsa-miR-6883-5p, hsa-miR-6893-5p, hsa-miR-1307-3p, hsa-miR-3926, hsa-miR-326, hsa-miR-6867-5p, hsa-miR-379-5p, hsa-miR-103a-3p, hsa-let-7a-2-3p, hsa-miR-365b-3p, hsa-miR-4728-5p, hsa-miR-548bb-3p, hsa-miR-4693-3p, hsa-miR-4307, hsa-miR-4742-3p, hsa-miR-6783-5p, hsa-miR-505-5p, hsa-miR-423-5p, hsa-miR-548e-3p, hsa-miR-548az-3p, hsa-miR-592, hsa-miR-548ae-3p,
hsa-miR-625-5p, hsa-miR-548am-3p, hsa-miR-548s, hsa-miR-6131, hsa-miR-4284, hsa-miR-8070, hsa-miR-4327, hsa-miR-6083, hsa-miR-16-5p, hsa-miR-223-5p, hsa-miR-5696, hsa-miR-3614-5p, hsa-miR-607, hsa-miR-4762-5p, hsa-miR-4768-3p, hsa-miR-7160-5p, hsa-miR-605-5p, hsa-miR-4443, hsa-miR-205-3p, hsa-miR-651-3p, hsa-miR-548c-3p, hsa-miR-4756-5p, hsa-miR-548x-3p, hsa-miR-4273, hsa-let-7g-3p,
hsa-miR-144-3p, hsa-miR-6871-5p, hsa-miR-215-5p, hsa-miR-603, hsa-miR-766-3p, hsa-miR-4677-5p, hsa-miR-30c-2-3p, hsa-miR-1910-3p, hsa-miR-6877-5p, hsa-miR-196b-5p, hsa-miR-181b-5p, hsa-miR-7156-5p, hsa-miR-770-5p, hsa-miR-5010-3p, hsa-miR-224-5p, hsa-miR-381-3p, hsa-miR-513c-3p, hsa-miR-3160-5p, hsa-miR-665, hsa-miR-126-5p, hsa-miR-7706, hsa-miR-424-5p, hsa-miR-548ac, hsa-miR-6809-3p, hsa-miR-7161-3p,
hsa-miR-650, hsa-miR-4774-5p, hsa-miR-4299, hsa-miR-4700-5p, hsa-miR-216b-5p, hsa-miR-373-3p, hsa-miR-30b-3p, hsa-miR-151a-5p, hsa-let-7e-5p, hsa-miR-4524a-3p, hsa-miR-513a-3p, hsa-miR-1277-5p, hsa-miR-6780b-5p, hsa-miR-8076, hsa-miR-511-3p, hsa-miR-6739-3p, hsa-miR-4441, hsa-miR-637, hsa-miR-130b-5p, hsa-miR-4712-5p, hsa-miR-508-5p, hsa-miR-6741-3p, hsa-miR-2467-3p, hsa-miR-6778-3p, hsa-miR-3160-3p,
hsa-miR-7-2-3p, hsa-miR-124-3p, hsa-miR-99a-5p, hsa-miR-541-3p, hsa-miR-185-5p, hsa-miR-16-2-3p, hsa-miR-664b-3p, hsa-miR-548a-3p, hsa-miR-5590-3p, hsa-miR-365b-5p, hsa-miR-6807-5p, hsa-miR-365a-5p, hsa-miR-940, hsa-miR-34a-5p, hsa-miR-218-5p, hsa-miR-95-5p, hsa-let-7f-5p, hsa-miR-320a-3p, hsa-miR-767-5p, hsa-miR-6733-5p, hsa-miR-5011-5p, hsa-miR-548ao-5p, hsa-miR-6739-5p, hsa-miR-4699-3p, hsa-miR-6134,
hsa-miR-548at-5p, hsa-miR-6512-3p
